ovarian germ cell teratoma
Homo sapiens, Harmonizome dataset DISEASES Text-mining Gene-Disease Association Evidence Scores

Set type: disease
Association: gene-disease associations from automated text-mining of biomedical literature
Measurement: association by text-mining

Genes (40):
- TG (thyroglobulin)
- NKX2-1 (NK2 homeobox 1)
- SLAMF6 (SLAM family member 6)
- NECTIN2 (nectin cell adhesion molecule 2)
- CALB2 (calbindin 2)
- RET (ret proto-oncogene)
- TSHR (thyroid stimulating hormone receptor)
- AFP (alpha fetoprotein)
- POU5F1 (POU class 5 homeobox 1)
- SALL4 (spalt like transcription factor 4)
- KRT7 (keratin 7)
- CD226 (CD226 molecule)
- LGALS3 (galectin 3)
- SYP (synaptophysin)
- CALCA (calcitonin related polypeptide alpha)
- ENO2 (enolase 2)
- KRT20 (keratin 20)
- SLC26A4 (solute carrier family 26 member 4)
- CHGA (chromogranin A)
- PYY (peptide YY)
- FANCD2 (FA complementation group D2)
- GPC3 (glypican 3)
- HRAS (HRas proto-oncogene, GTPase)
- PTPN22 (protein tyrosine phosphatase non-receptor type 22)
- MLANA (melan-A)
- CDX2 (caudal type homeobox 2)
- CD276 (CD276 molecule)
- KRT19 (keratin 19)
- NRAS (NRAS proto-oncogene, GTPase)
- GAST (gastrin)
- PRL (prolactin)
- B3GAT1 (beta-1,3-glucuronyltransferase 1)
- GFAP (glial fibrillary acidic protein)
- KRAS (KRas proto-oncogene, GTPase)
- CD34 (CD34 molecule)
- ALPG (alkaline phosphatase, germ cell)
- ALPP (alkaline phosphatase, placental)
- ALPL (alkaline phosphatase, biomineralization associated)
- KRT5 (keratin 5)
- MUC2 (mucin 2, oligomeric mucus/gel-forming)
